# benign familial infantile seizures 3

Organism: Rattus norvegicus
Source: Rat Genome Database disease ontology annotations
Evidence codes: ISO sequence orthology

A benign familial infantile epilepsy that is characterized by afebrile partial complex or generalized tonic-clonic seizures occurring between 3 and 12 months of age with a good response to medication and no neurologic sequelae and that has material basis in mutations in the SCN2A gene on chromosome 2q24.

Genes annotated directly (2):
- Scn2a (sodium voltage-gated channel alpha subunit 2): ISO from CTD; ISO from OMIM; ISO from ClinVar PMID:11371648; 1 more
- Atp1a2 (ATPase Na+/K+ transporting subunit alpha 2): ISO from ClinVar

Identifier: DOID:0081116
Synonyms: benign familial infantile convulsions 3; benign familial neonatal convulsions 3; benign familial neonatal-infantile seizures; benign neonatal epilepsy, 3; BFIC3; BFIS3
Parent terms: is a autosomal dominant disease; is a benign familial infantile epilepsy
